# positive regulation of motile cilium assembly (GO:1905505)

Organism: Mus musculus
Source: miEAA, GO Annotations indirect mature

microRNAs (26):
- mmu-miR-1187
- mmu-miR-1198-5p
- mmu-miR-184-3p
- mmu-miR-1943-5p
- mmu-miR-1b-5p
- mmu-miR-297b-3p
- mmu-miR-466a-3p
- mmu-miR-466a-5p
- mmu-miR-466b-3p
- mmu-miR-466c-3p
- mmu-miR-466d-3p
- mmu-miR-466d-5p
- mmu-miR-466e-3p
- mmu-miR-466e-5p
- mmu-miR-466i-5p
- mmu-miR-466k
- mmu-miR-466l-5p
- mmu-miR-466m-3p
- mmu-miR-466n-5p
- mmu-miR-466o-3p
- mmu-miR-466p-3p
- mmu-miR-466p-5p
- mmu-miR-467g
- mmu-miR-511-3p
- mmu-miR-5125
- mmu-miR-883a-5p
